phosphate-containing compound metabolic process
Dictyostelium discoideum, Gene Ontology annotations

The chemical reactions and pathways involving the phosphate group, the anion or salt of any phosphoric acid.

Identifier: GO:0006796
Synonyms: phosphate metabolism
Parent terms: is a metabolic process
Child terms with annotated genes: phosphorylation (31); dephosphorylation (28)
Aspect: biological process
Evidence codes: IBA biological aspect of ancestor; IEA electronic annotation; ISS sequence or structural similarity

Genes annotated directly (2):
- DDB_G0285897 (type I phosphodiesterase/nucleotide pyrophosphatase family protein): acts upstream of or within, ISS
- ppa1 (inorganic pyrophosphatase): involved in, IEA; IBA

Further genes annotated to more specific terms (59):
- ak1 (Alpha kinase family protein)
- atr1 (ATR subfamily protein kinase)
- bpnt1 (3',5'-bisphosphate nucleotidase 1)
- bud32 (BUD32 family protein kinase)
- cdk10 (CDK family protein kinase)
- cdk11 (CDK family protein kinase)
- cdk8 (CDK family protein kinase)
- clkA (CLK family protein kinase)
- Dd5P1 (inositol 5-phosphatase)
- Dd5P2 (inositol 5-phosphatase)
- Dd5P3 (inositol 5-phosphatase)
- Dd5P4 (RhoGAP domain-containing protein)
- DDB_G0267500 (PAP2 family protein)
- DDB_G0268652 (3',5'-bisphosphate nucleotidase)
- DDB_G0269272 (hypothetical protein)
- DDB_G0269448 (hypothetical protein)
- DDB_G0271516 (phosphoesterase, PA-phosphatase related-family protein)
- DDB_G0271610 (hypothetical protein)
- DDB_G0274537 (hypothetical protein)
- DDB_G0275547 (phosphoesterase, PA-phosphatase related-family protein)
- DDB_G0278311 (myotubularin-related protein)
- DDB_G0281069 (hypothetical protein)
- DDB_G0281427 (hypothetical protein)
- DDB_G0281845 (hypothetical protein)
- DDB_G0284367 (phosphoesterase, PA-phosphatase related-family protein)
- DDB_G0284481 (hypothetical protein)
- DDB_G0284661 (CAMK1 family protein kinase)
- DDB_G0286481 (CK2 family protein kinase)
- DDB_G0288731 (GRAM domain-containing protein)
- DDB_G0290005 (myotubularin-related protein)
- DDB_G0290653 (hypothetical protein)
- DDB_G0292354 (TTBK family protein kinase)
- DDB_G0292920 (C2 tensin-type domain-containing protein)
- DDB_G0293258 (myotubularin-related protein)
- dgkA (diacylglycerol kinase)
- dst1 (STE20 family protein kinase)
- dst3 (STE20 family protein kinase)
- dst4 (STE20 family protein kinase)
- galK (hypothetical protein)
- ifkB (GCN2 subfamily protein kinase)
- impa1 (inositol monophosphatase)
- ireA (IRE family protein kinase)
- mhkD (Alpha kinase family protein)
- mrkB (CAMKL family protein kinase)
- mvk (mevalonate kinase)
- pakE (PAKL subfamily protein kinase)
- pakF (PAKL subfamily protein kinase)
- pakG (PAKL subfamily protein kinase)
- pakH-1 (PAKL subfamily protein kinase)
- pakH-2 (PAKL subfamily protein kinase)
- pats1 (ROCO family protein kinase)
- rbsk (ATP:D-ribose 5-phosphotransferase)
- rio1 (RIO family protein kinase)
- rio2 (RIO family protein kinase)
- sac1 (hypothetical protein)
- snfA (AMP-activated protein kinase alpha subunit)
- sppA (S1P phosphatase)
- svkA (STE20 family protein kinase)
- vps15 (VPS15 family protein kinase)
